# abnormal exoccipital bone morphology

Organism: Mus musculus
Source: Mouse Genome Informatics, Mammalian Phenotype annotations of single-gene genotypes

any structural anomaly of the bone or region on the lateral sides of the great foremen of the skull, which often forms a part of the occipital in the adult, but is usually distinct in the young

Genes whose perturbation gives this phenotype (7):
- Cdx1 (caudal type homeobox 1): Cdx1<tm1Pgr>/Cdx1<tm1Pgr> PMID:7585967
- Hoxa1 (homeobox A1): Hoxa1<tm1Ipc>/Hoxa1<tm1Ipc> PMID:1680563
- Ift140 (intraflagellar transport 140): Ift140<cauli>/Ift140<cauli> PMID:24009529
- Nkx3-2 (NK3 homeobox 2): Nkx3-2<tm1Tno>/Nkx3-2<tm1Tno> PMID:10886375
- Pcgf2 (polycomb group ring finger 2): Pcgf2<tm1Hko>/Pcgf2<tm1Hko> PMID:8625838
- Tcf15 (transcription factor 15): Tcf15<tm1Eno>/Tcf15<tm1Eno> PMID:8955271
- Tmem107 (transmembrane protein 107): Tmem107<schlei>/Tmem107<schlei> PMID:22698544

Further genes annotated to more specific terms (5):
Hhat, Nedd4, Foxc2, Psip1, Hectd1

Identifier: MP:0000080
Parent terms: is a abnormal occipital bone morphology
Child terms with annotated genes: small exoccipital bone (5); absent exoccipital bone (1)
